Organism: Homo sapiens
Source: DSigDB
Evidence: PubChem bioassay activity

Targets (3):
- MITF (melanocyte inducing transcription factor)
- TDP1 (tyrosyl-DNA phosphodiesterase 1): Potency 0.0184 uM; Potency 0.1158 uM
- IDH1 (isocitrate dehydrogenase (NADP(+)) 1): Potency 0.013 uM

Compound: MLS002702879
